CXXC4 (CXXC finger protein 4)
Homo sapiens, ChEA3 tissue library, innate immunity

Content: genes co-expressed with the factor in samples of this tissue

Co-expressed genes (300):
NFIA, DACH1, POU3F4, POU3F2, MAGI1, SOX9, SOX11, FAT3, ZIC1, ABI2, RUNX1T1, FNBP1L, VANGL2, GRIA3, MAP6, ZIC3, NOVA1, RFX4, SERTAD4, ADGRL3, MN1, GRIA4, WNT3, CDH2, DDAH1,
ERBB4, TMEM47, RFX3, FZD3, SOX4, ADGRB3, LRATD1, MAP2, SLC35F1, CTNND2, CHL1, DCX, CACNA2D1, KIAA1549L, PAX3, DCLK2, PPP1R9A, ASXL3, PFN2, FIBIN, TENM3, KIF21A, CSRNP3, LRRC4C, MYEF2,
NFIB, SCHIP1, STOX2, GPM6B, SCN3A, NPAS3, ST8SIA1, FIGN, PAK3, NEO1, ROBO2, PGAP1, SEMA6A, NBEA, MAPK10, RAB3C, WNK3, NMNAT2, CACHD1, TMEM178B, ZNF711, MAGI3, ZNF536, LRRN3, ANK2,
ARK2C, RCN2, JAM2, ADGRL2, ADCYAP1R1, TOX3, PPFIA2, AFDN, ANKRD50, SOX1, ROBO1, GRIA1, SRGAP3, ZIC5, MYT1L, WNT7A, DZIP1, ZNF608, RBFOX2, KIF3A, DCLK1, TRIM2, ZFHX4, RP3-403A15.5, ARHGAP21,
CRISPLD1, NOVA2, NOL4, PLCH1, IRX2, CASD1, NTRK2, RBFOX1, CLVS2, PARD3B, EBF2, LRCH2, AUTS2, GPM6A, TMEFF1, ELAVL2, PTPRZ1, PTPRD, MYH10, NRG3, LRP2, ADCY1, GLI3, ZNF532, DLG2,
CRB2, POU3F3, HMGN1, PNMA2, DPP10, FAM171A1, NOS1AP, AKT3, KIAA1549, PBX1, TUBB2B, SNAP91, PEG3, THSD7A, MEGF10, NAP1L1, TCAF1, RFTN2, COL4A5, GOLGA2P10, ST8SIA2, KIF1B, KIAA0408, NREP, CASK,
CXADR, EFNB2, TJP1, NAP1L3, EN1, ABAT, RUFY3, MPDZ, NLGN1, MBOAT2, DCC, GPR161, PCDHB10, FLRT3, NUDT3, RCOR2, ZIC4, QKI, LRRN1, MID1, KIF5C, SCN3B, NLGN3, NEUROG2, NUDT11,
FSTL5, UNC5D, SGCB, PCDH10, IRS1, IL17RD, DIRAS3, LRRC7, RCN1, RELN, EDNRB, SNCAIP, WNK2, PPP1R3C, NCAM2, ID4, TTC3, TMEM132C, TFAP2B, GNG2, CBX1, PREX2, SCRN1, MMP16, AKAP6,
VGLL3, ZIC2, GFRA1, PCDHB2, PDZRN3, SYT1, NINL, GRIN2B, NR2F2, CPLX2, SLAIN1, PLXNA2, NDFIP1, FHOD3, B3GALNT1, PTN, PLP1, MAP1B, CNTN4, FAM171B, SMARCA1, GPC2, MORN4, PDE9A, PCYT1B,
MEX3A, KLHDC8A, SYT11, NHLH2, RP11-382A20.3, NLGN4X, TMEFF2, CDO1, KIF5A, TENM2, SORBS1, ELMOD1, DPYSL3, GRID2, HEY1, ARL10, PCDH7, CD24, PCDH17, SEPTIN3, MAP9, MCC, USP22, NADK2, NTM,
TMTC4, EFNB3, GAREM1, PTPN21, PCDHA6, EBF3, TENM1, CCDC102B, PHF21B, LRP6, CNTN1, MTURN, RAB6B, HTATSF1, EPB41L4B, IGDCC4, DLG5, SCD5, SLC16A14, TAGLN3, SIX2, PCDHGB7, CNN3, PYGO1, NRXN1,
NR3C2, FRRS1L, NEUROD6, SPTBN1, TMEM35A, FEZ1, LRRTM2, SOBP, LYPD1, CADM2, EGLN1, SYT13, FGF11, LRP4, FBXO11, WASF3, GAB1, MCF2L, NYAP1, ARHGEF25, CADM3, PIK3R3, KIF26B, PDE3A, GRIA2
